# spinocerebellar ataxia with axonal neuropathy 1

Organism: Rattus norvegicus
Source: Rat Genome Database disease ontology annotations
Evidence codes: ISO sequence orthology; ISS sequence or structural similarity

A nervous system disease characterized by autosomal recessive inheritance of spinocerebellar ataxia and peripheral neuropathy that has material basis in homozygosity for a mutation in the TDP1 gene on chromosome 14q32.11.

Genes annotated directly (1):
- Tdp1 (tyrosyl-DNA phosphodiesterase 1): ISO from CTD; ISO from OMIM; ISO from ClinVar PMID:12244316; 1 more

Identifier: DOID:0090115
Synonyms: autosomal recessive spinocerebellar ataxia with axonal neuropathy 1; SCAN1; spinocerebellar ataxia type 1 with axonal neuropathy; TDP1-RELATED CONDITION
Parent terms: is a Autosomal Recessive Spinocerebellar Ataxia with Axonal Neuropathy
